protein secretion variant WBPhenotype:0000724
Caenorhabditis elegans, WormEnrichr library Phenotypes WormBase 2018

Set type: genes associated with a phenotype

Genes (16):
apg-1, apm-1, apt-9, dab-1, fos-1, gon-1, mter-4, rab-5, rab-8, rpt-2, tomm-20, tomm-22, tomm-40, unc-101, unc-41, unc-73
